Organism: Caenorhabditis elegans
Source: WormBase anatomy annotations

Genes expressed here (1):
- elt-1 (GATA-type domain-containing protein;Transcription factor elt-1): WBPaper00053295

Structure: hyp7
Postembryonic large hypodermal syncytium
Identifier: WBbt:0004278
Parent terms: is a hyp7 precursor cell
